Organism: Candida tropicalis MYA-3404
Source: Gene Ontology annotations
Aspect: molecular function
Evidence codes: IEA electronic annotation

Genes annotated directly: enables, IEA (239):
ADA2, ADAEC, APN1, APN2, ASG1, BAS1, CAS1, CDC46, CDC47, CDC54, CEF1, CPH1, CSE4, CTA7, CTF1, CTRG_00121, CTRG_00126, CTRG_00281, CTRG_00333, CTRG_00389, CTRG_00417, CTRG_00522, CTRG_00538, CTRG_00585, CTRG_00617,
CTRG_00636, CTRG_00756, CTRG_00802, CTRG_00812, CTRG_00943, CTRG_01064, CTRG_01104, CTRG_01105, CTRG_01168, CTRG_01200, CTRG_01218, CTRG_01279, CTRG_01522, CTRG_01548, CTRG_01598, CTRG_01609, CTRG_01656, CTRG_01737, CTRG_01745, CTRG_01868, CTRG_01959, CTRG_01985, CTRG_02042, CTRG_02138, CTRG_02179,
CTRG_02199, CTRG_02252, CTRG_02271, CTRG_02345, CTRG_02369, CTRG_02428, CTRG_02434, CTRG_02493, CTRG_02607, CTRG_02631, CTRG_02669, CTRG_02670, CTRG_02712, CTRG_02720, CTRG_02789, CTRG_02847, CTRG_02939, CTRG_02989, CTRG_03281, CTRG_03283, CTRG_03329, CTRG_03566, CTRG_03657, CTRG_03700, CTRG_03834,
CTRG_03853, CTRG_03994, CTRG_04155, CTRG_04156, CTRG_04178, CTRG_04230, CTRG_04401, CTRG_04456, CTRG_04517, CTRG_04592, CTRG_04674, CTRG_04739, CTRG_04782, CTRG_04792, CTRG_04819, CTRG_04822, CTRG_05047, CTRG_05259, CTRG_05299, CTRG_05302, CTRG_05399, CTRG_05493, CTRG_05587, CTRG_05656, CTRG_05933,
CUP2, CUP9, CWC22, CZF1, DAL81, DLH1, DOT6, DPB2, EFH1, EXO1, FGR27, FKH2, GCF1, GCR3, GRF10, HAP2, HAP3, HAP31, HAP42, HAP43, HAP5, HHF1, HHF22, HHT1, HHT2,
HHT21, HIR1, HMI1, HTA1, HTA2, HTA3, HTB1, HYS2, INO2, ISW2, LIG4, MAC1, MBF1, MBP1, MCM1, MCM2, MCM3, MCM6, MRR1, MRR2, MSS11, MTLA1, NAM7, NDT80, NHP6A,
OFI1, ORC1, ORC3, ORC4, PDC2, POB3, POL1, POL2, POL3, POL30, POL5, PPR1, PUT3, RAD1, RAD16, RAD2, RAD3, RAD51, RAD53, RAD54, RAD57, RAP1, RBF1, RDH54, REP1,
REV3, RFA1, RFC1, RFC2, RFC3, RFC5, RFX1, RFX2, RIM101, RLM1, ROB1, RPA135, RPC10, RPC11, RPC19, RPC40, RPC53, RPN4, RPO21, RPO26, RPO41, RTF1, SAS3, SEF1, SET2,
SET3, SGD1, SIN3, SNF2, SNT1, SPO11, STB5, SUC1, SWC4, SWI1, SWI4, SWI6, SWR1, TAC1, TBF1, TBP1, TEA1, TERT, TFG1, TFP1, TIF4631, TOP1, TOP2, VID21, WOR1,
YKU80, YOX1, ZCF10, ZCF13, ZCF14, ZCF15, ZCF24, ZCF25, ZCF26, ZCF29, ZCF30, ZCF38, ZCF5, ZNC1

Further genes annotated to more specific terms (77):
- MLH1 (mismatch repair ATPase)
- SFU1 (Sfu1p)
- WOR4 (Wor4p)
- PIF1 (DNA helicase)
- FCR3 (Fcr3p)
- EST3 (telomerase subunit)
- TYE7 (regulatory transcription factor TYE7)
- FHL1 (Fhl1p)
- NRG1 (Nrg1p)
- TFA1 (transcription factor TFIIE subunit)
- TEC1 (transcription factor TEC1)
- LYS144 (Lys144p)
- RCA1 (Rca1p)
- HFL1 (DNA polymerase epsilon noncatalytic subunit)
- MGM101 (Mgm101p)
- CTRG_03768 (uncharacterized protein)
- BCR1 (transcription factor BCR1)
- MET28 (Met28p)
- HCM1 (Hcm1p)
- SFL2 (Sfl2p)
- GZF3 (Gzf3p)
- MSH6 (mismatch repair ATPase)
- CAP1 (DNA-binding transcription factor)
- RIM1 (Rim1p)
- CTRG_00493 (MutS family protein)
- HAC1 (transcription factor)
- DPB4 (DNA polymerase epsilon noncatalytic subunit)
- MLH3 (mismatch repair protein)
- CTRG_03022 (uncharacterized protein)
- SFL1 (Sfl1p)
- CTRG_05980 (uncharacterized protein)
- CTRG_00376 (mismatch repair ATPase)
- GCN4 (amino acid starvation-responsive transcription factor)
- CTRG_01401 (uncharacterized protein)
- SKO1 (Sko1p)
- CTA8 (stress-responsive transcription factor)
- MSH2 (mismatch repair ATPase)
- CTRG_00856 (MutS family protein)
- CTRG_03903 (deoxycytidyl transferase)
- BRG1 (GATA-type transcription factor BRG1)
- CTRG_01802 (peptide-N4-(N-acetyl-beta-glucosaminyl)asparagine amidase)
- SKN7 (kinase-regulated stress-responsive transcription factor)
- ASH1 (DNA-binding transcription repressor)
- RFG1 (HMG domain-containing transcriptional repressor)
- HMS1 (Hms1p)
- FPG1 (Fpg1p)
- MIG1 (transcription factor)
- CTRG_02571 (metalloendopeptidase)
- AGE2 (Age2p)
- PMS1 (ATP-binding mismatch repair protein)
- HMO1 (Hmo1p)
- OGG1 (8-oxoguanine glycosylase)
- LYS14 (Lys14p)
- RTG3 (Rtg3p)
- RAD18 (E3 ubiquitin-protein ligase)
- GAT1 (Gat1p)
- MET4 (Met4p)
- SKP1 (SCF ubiquitin ligase subunit)
- ZCF21 (Zcf21p)
- AHR1 (Zn(II)2Cys6 transcription factor AHR1)
- GAL4 (galactose-responsive transcription factor)
- WOR3 (Wor3p)
- CTRG_03475 (uncharacterized protein)
- MSH3 (mismatch repair protein)
- SUA72 (Sua72p)
- RFA2 (Rfa2p)
- HFL2 (negative cofactor 2 transcription regulator complex subunit)
- GLN3 (nitrogen-responsive transcriptional regulator)
- NCB2 (negative cofactor 2 transcription regulator complex subunit)
- RAD10 (Rad10p)
- RTG1 (Rtg1p)
- MIF2 (Mif2p)
- CTRG_05584 (uncharacterized protein)
- RAD23 (Rad23p)
- RAD14 (Rad14p)
- CPH2 (Cph2p)
- CAP4 (Cap4p)

GO term: DNA binding
Any molecular function by which a gene product interacts selectively and non-covalently with DNA (deoxyribonucleic acid).
Identifier: GO:0003677
Parent terms: is a nucleic acid binding
Child terms with annotated genes: DNA secondary structure binding (1); damaged DNA binding (11); double-stranded DNA binding (38); single-stranded DNA binding (7); chromatin DNA binding (1); sequence-specific DNA binding (76)
